Organism: Homo sapiens
Source: MSigDB 2026.2.Hs, GO biological process

Members (12):
PDLIM1, SLC9A1, ANK1, WDR1, NHERF1, PDCD6IP, DLG5, DST, CRB2, NCKAP1L, GSK3B, ATN1

Set: GOBP_MAINTENANCE_OF_CELL_POLARITY
maintenance of cell polarity
Exact source: GO:0030011
